Organism: Homo sapiens
Source: miEAA, GO Annotations indirect mature

microRNAs (41):
hsa-let-7i-5p, hsa-miR-4786-5p, hsa-miR-190b-5p, hsa-miR-4760-5p, hsa-let-7g-5p, hsa-let-7f-5p, hsa-miR-548s, hsa-miR-4458, hsa-miR-548ao-5p, hsa-miR-6792-5p, hsa-let-7b-5p, hsa-let-7c-5p, hsa-miR-548ax, hsa-miR-98-5p, hsa-miR-203a-3p, hsa-miR-190a-5p, hsa-let-7d-5p, hsa-miR-193b-3p, hsa-miR-21-5p, hsa-miR-8061, hsa-let-7a-5p, hsa-miR-629-3p, hsa-miR-202-3p, hsa-miR-4495, hsa-miR-4517,
hsa-miR-4307, hsa-miR-379-3p, hsa-miR-515-5p, hsa-miR-4684-5p, hsa-miR-4500, hsa-miR-6827-3p, hsa-miR-380-3p, hsa-miR-519e-5p, hsa-miR-889-3p, hsa-miR-340-3p, hsa-miR-5583-3p, hsa-miR-411-3p, hsa-miR-3190-5p, hsa-miR-3926, hsa-let-7e-5p, hsa-miR-5585-5p

microRNA set: para-aminobenzoyl-glutamate hydrolase activity (GO:0071713)
